# riluzole

Organism: Homo sapiens
Source: Harmonizome dataset Guide to Pharmacology Chemical Ligands of Receptors
Set type: ligand (chemical)
Association: receptor-ligand (chemical) associations by expert curation
Measurement: association by literature curation

Genes (7):
- KCND3 (potassium voltage-gated channel subfamily D member 3)
- KCNK10 (potassium two pore domain channel subfamily K member 10)
- KCNK2 (potassium two pore domain channel subfamily K member 2)
- KCNK4 (potassium two pore domain channel subfamily K member 4)
- KCNN2 (potassium calcium-activated channel subfamily N member 2)
- KCNN3 (potassium calcium-activated channel subfamily N member 3)
- KCNN4 (potassium calcium-activated channel subfamily N member 4)

Link: http://www.guidetopharmacology.org/GRAC/LigandDisplayForward?ligandId=2326
